Organism: Homo sapiens
Source: ChEA3, ARCHS4 co-expression library
Content: the 300 genes whose expression follows the factor's most closely across public RNA-seq samples

Co-expressed genes (300):
CHRND, MYMK, CAV3, MYL11, CHRNG, TNNI1, RAPSN, MYBPH, CDH15, ACTC1, HSPB3, DOK7, MYH8, SGCA, ASB5, MYL1, HSPB2, TPM2, KLHL41, MYH3, CHRNA1, SRPK3, VGLL2, STAC3, TNNT3,
FITM1, CACNG1, UNC45B, ZNF106, ENO3, CASQ2, PDLIM3, PRKAG3, ITGB1BP2, JPH2, SMPX, TNNC2, RBM24, HMGN1P14, DES, SRL, TRIM55, KLHL30, KLHL40, TRIM72, ACTN2, TNNT2, TNNT1, HEYL, MYO18B,
CHRNB1, RYR1, CA3, SCN4A, PDGFA, SLN, GPR85, RPE, UBTFL9, FNDC5, TNNC1, KLHL31, TNNI2, SETD7, SGCD, SHD, MYL6B, CACNA1S, MYOM3, RPS3AP46, PCNX2, SYNPO2, ALPK3, DCUN1D3, CFL2,
MYL4, MYF6, BIN1, CYB5R1, APOBEC2, SMYD1, MTHFD2P1, SULT1A1, DMPK, MYOT, BCDIN3D, LRRC37A, RPGRIP1, DUSP13B, CACNB1, STYXL2, TRIM54, HJV, MYPN, RNASEH2B, SYPL2, OLFML2A, ITGA7, MRAS, SCUBE1,
TEAD4, ATP1B4, MYOZ2, SYNPO2L, LDB3, CASQ1, NEB, MYOZ1, MEGF10, NES, ACTA1, CORO6, TTN, MUSTN1, CKM, COX6A2, PPM1N, NEXN, TXLNB, SMTNL2, SGCG, UTS2R, MYBPC1, CYCSP35, MYBPC2,
TMEM38A, ANKRD23, SEMA6C, MYADML2, FADS3, SIX1, PYGM, GPR35, SMTNL1, TMOD4, CAP2, EMX2, MAMSTR, SCN5A, SDC3, MYOM1, JPH1, LRRC39, TCAP, DHRS7C, OBSCN, AK1, CDKL1, RTN2, ZNF66,
IP6K3, PGAM2, ATP2A1, KRT40, CSRP3, ADPRHL1, RPL3L, CEACAM16, HRC, PCDHB1, PPARA, MUSK, ZSWIM1, MYLK2, KLHL34, LMOD2, ZNF688, MRPL48, SPEG, CAVIN4, AHDC1, RASSF4, EMC10, CAPN6, MYOM2,
P2RX6, ANKRD2, CALML6, MYH2, FGFR4, RAB12, MSTN, CD47, FILIP1, AMPD1, ANKRD1, SENP2, PPP2R3B, ASB10, PRUNE2, MEF2C, FBXL17, NRAP, FHL3, PPP1R3A, PRR32, FBP2, FLNC, MB, PGBD4,
TCEA3, ALG14, KLHL38, KCNJ12, GYS1, ADAMTS5, RPL7P3, GPR153, USP13, DUSP29, WNT3, SIRT2, TUBB6, PPP1R3C, SELENOW, ADRB1, XIRP2, SSPN, PERM1, FHL1, LMOD3, TBX15, KLLN, ADSS1, ZBTB20,
EFR3B, GPC1, LRRC30, PACSIN3, HTATSF1P1, ZC3H14, PLPP7, SVIL, BAP1, LRRC14B, MYOZ3, CACNA1A, SH3BGR, ASB2, TTC39C, PDE4DIP, ACTN3, FBXO10, USF1, SMCO1, PALLD, MYO3B, SUZ12P1, CMYA5, MSS51,
AGL, CKMT2, CLIC4, ZNF414, CDH13, TACC2, LMO7, PRDM12, PITX3, MYO18A, COX7A1, HSPB8, CLCN5, SLC60A2P1, FGF18, MFAP5, TRDN, UCP3, NT5C1A, VASH2, MAMDC2, MYOD1, LRRC2, SHISA4, AFAP1L1,
LBX1, MYH7, PLEKHA4, ABRA, TRIM41, IL17B, ABLIM3, TWIST1, JAM3, PPIL6, MYH1, SHOX, SPINT5P, ERCC4, COQ8A, GDPGP1, FXYD1, CLCN1, RPS2P45, KRTAP5-4, FBXO40, XIRP1, PPFIA4, MYL2, TIMM50

Transcription factor: MYOG (myogenin)
